metanephric glomerular mesangial cell differentiation
Sus scrofa, Gene Ontology annotations

The process in which relatively unspecialized cells acquire specialized structural and/or functional features that characterize the glomerular mesangial cells of the metanephros as it progresses from its formation to the mature state.

Identifier: GO:0072254
Parent terms: is a glomerular mesangial cell differentiation; is a metanephric mesangial cell differentiation; part of metanephric glomerular mesangium development
Aspect: biological process
Evidence codes: IEA electronic annotation

Genes annotated directly (1):
- CD34 (CD34 molecule): involved in, IEA
